Disease: Language Development Disorders
Species: Homo sapiens
Database: Rat Genome Database disease ontology annotations
Description: Conditions characterized by language abilities (comprehension and expression of speech and writing) that are below the expected level for a given age, generally in the absence of an intellectual impairment. These conditions may be associated with DEAFNESS; BRAIN DISEASES; MENTAL DISORDERS; or environmental factors.
Identifier: DOID:9005466
Synonyms: Central Auditory Processing Disorder; Developmental Disorder, Speech or Language; Developmental Language Disorder; developmental language disorders; Language Delay; Language Delays
Parent terms: is a Developmental Disease; is a language disorder
Child terms with annotated genes: guanidinoacetate methyltransferase deficiency (1); specific language impairment (2); ReNU syndrome (1); developmental delay, hypotonia, and impaired language (1); neurodevelopmental disorder with language delay and seizures (1); neurodevelopmental disorder with hypotonia, language delay, and skeletal defects with or without seizures (2); Snijders Blok-Campeau syndrome (1); Guillouet-Gordon syndrome (1); neurodevelopmental disorder with poor or absent speech, dysmorphic facies, and behavioral abnormalities (1); intellectual developmental disorder with hypotonia, impaired speech, and dysmorphic facies (1); intellectual developmental disorder with autistic features and language delay, with or without seizures (1); speech-language disorder-1 (3); intellectual disability-severe speech delay-mild dysmorphism syndrome (1); NEURODEVELOPMENTAL DISORDER WITH HYPOTONIA, SEIZURES, AND ABSENT LANGUAGE (3); LANGUAGE DELAY AND ATTENTION DEFICIT-HYPERACTIVITY DISORDER/COGNITIVE IMPAIRMENT WITH OR WITHOUT CARDIAC ARRHYTHMIA (1); Neurodevelopmental Disorder with Seizures and Speech and Walking Impairment (1); Intellectual Developmental Disorder with Seizures and Language Delay (1); LI-GHORBANI-WEISZ-HUBSHMAN SYNDROME (1); Neurodevelopmental Disorder with Speech Impairment and with or without Seizures (1); NEURODEVELOPMENTAL DISORDER WITH HYPOTONIA AND GROSS MOTOR AND SPEECH DELAY (1); Intellectual Developmental Disorder with Autism and Speech Delay (1); Intellectual Developmental Disorder with Speech Delay and Axonal Peripheral Neuropathy (1); NEURODEVELOPMENTAL DISORDER WITH LANGUAGE IMPAIRMENT AND BEHAVIORAL ABNORMALITIES (1); Developmental Delay, Language Impairment, and Ocular Abnormalities (1); CATARACTS, SPASTIC PARAPARESIS, AND SPEECH DELAY (1); INTELLECTUAL DEVELOPMENTAL DISORDER WITH LANGUAGE IMPAIRMENT AND EARLY-ONSET DOPA-RESPONSIVE DYSTONIA-PARKINSONISM (1); Neurodevelopmental Disorder and Language Delay with or Without Structural Brain Abnormalities (1); Neurodevelopmental Disorder with Facial Dysmorphism, Absent Language, and Pseudo-Pelger-Huet Anomaly (1); Luscan-Lumish Syndrome (1); NEURODEVELOPMENTAL DISORDER WITH LANGUAGE DELAY AND VARIABLE COGNITIVE ABNORMALITIES (1); Intellectual Developmental Disorder with Speech Delay, Autism, and Dysmorphic Facies (1); Neurodevelopmental Disorder with Microcephaly, Impaired Language, Epilepsy, and Gait Abnormalities (1); INTELLECTUAL DEVELOPMENTAL DISORDER WITH SPEECH DELAY, DYSMORPHIC FACIES, AND T-CELL ABNORMALITIES (1); Intellectual Developmental Disorder with Macrocephaly, Seizures, and Speech Delay (2); NEURODEVELOPMENTAL DISORDER WITH SPEECH OR VISUAL IMPAIRMENT AND BRAIN HYPOMYELINATION (1)
Evidence codes: EXP inferred from experiment; IAGP association of genotype and phenotype

Genes annotated directly (87):
- BCL11A (BCL11 transcription factor A): EXP from CTD PMID:27120335
- HNMT (histamine N-methyltransferase): EXP from CTD PMID:33310825
- ERF (ETS2 repressor factor): EXP from CTD PMID:23354439
- ACTB (actin beta): IAGP from ClinVar PMID:25741868
- DYNC1H1 (dynein cytoplasmic 1 heavy chain 1): IAGP from ClinVar PMID:25741868
- DRD2 (dopamine receptor D2): IAGP PMID:23691092
- PTEN (phosphatase and tensin homolog): EXP from CTD PMID:9286463
- TAOK1 (TAO kinase 1): IAGP from ClinVar PMID:25741868
- EBF3 (EBF transcription factor 3): IAGP from ClinVar PMID:25741868
- OPA1 (OPA1 mitochondrial dynamin like GTPase): IAGP from ClinVar PMID:17722006
- DPYD (dihydropyrimidine dehydrogenase): EXP from CTD PMID:21114665
- MEF2C (myocyte enhancer factor 2C): IAGP from ClinVar PMID:25741868; IAGP from ClinVar PMID:28492532
- MECP2 (methyl-CpG binding protein 2): IAGP from ClinVar PMID:10767337
- MED12 (mediator complex subunit 12): IAGP from ClinVar PMID:25741868
- SLC22A5 (solute carrier family 22 member 5): IAGP from ClinVar PMID:23430869
- GNB1 (G protein subunit beta 1): IAGP from ClinVar PMID:25741868
- CNTNAP2 (contactin associated protein 2): EXP from CTD PMID:20157312
- SNAPC4 (small nuclear RNA activating complex polypeptide 4): IAGP from ClinVar PMID:36965478
- ZNF292 (zinc finger protein 292): IAGP from ClinVar PMID:25741868
- IGF1R (insulin like growth factor 1 receptor): IAGP from ClinVar PMID:25741868
- PAH (phenylalanine hydroxylase): IAGP from ClinVar PMID:11486900
- KYNU (kynureninase): IAGP from ClinVar PMID:25741868
- TRIP12 (thyroid hormone receptor interactor 12): IAGP from ClinVar PMID:25741868
- NEMF (nuclear export mediator factor): IAGP from ClinVar PMID:25741868
- KCNA2 (potassium voltage-gated channel subfamily A member 2): EXP from CTD PMID:25751627
- ANKRD11 (ankyrin repeat domain 11): IAGP from ClinVar PMID:25741868
- CREBBP (CREB binding lysine acetyltransferase): IAGP from ClinVar PMID:25741868
- KCNB1 (potassium voltage-gated channel subfamily B member 1): IAGP from ClinVar PMID:25164438
- CDK19 (cyclin dependent kinase 19): IAGP from ClinVar; IAGP from ClinVar PMID:25741868
- MN1 (MN1 proto-oncogene, transcriptional regulator): IAGP from ClinVar PMID:31834374
- ATP5F1A (ATP synthase F1 subunit alpha): IAGP from ClinVar PMID:23599390
- RERE (arginine-glutamic acid dipeptide repeats): IAGP from ClinVar PMID:25741868
- SIN3A (SIN3 transcription regulator family member A): IAGP from ClinVar; IAGP from ClinVar PMID:25741868
- FOXP2 (forkhead box P2): EXP from CTD PMID:27120335
- SHANK3 (SH3 and multiple ankyrin repeat domains 3): EXP from CTD PMID:16284256
- TRIO (trio Rho guanine nucleotide exchange factor): IAGP from ClinVar; IAGP from ClinVar PMID:25741868
- ACSL4 (acyl-CoA synthetase long chain family member 4): IAGP from ClinVar PMID:25741868
- RPS6KA3 (ribosomal protein S6 kinase A3): IAGP from ClinVar PMID:25741868
- GRIN2A (glutamate ionotropic receptor NMDA type subunit 2A): EXP from CTD PMID:23933820
- PPM1D (protein phosphatase, Mg2+/Mn2+ dependent 1D): IAGP from ClinVar PMID:25741868
- PUF60 (poly(U) binding splicing factor 60): IAGP from ClinVar PMID:25741868
- SOX11 (SRY-box transcription factor 11): IAGP from ClinVar PMID:25741868
- ITSN1 (intersectin 1): IAGP from ClinVar PMID:25741868
- SCN8A (sodium voltage-gated channel alpha subunit 8): IAGP from ClinVar PMID:28492532
- EP300 (EP300 lysine acetyltransferase): IAGP from ClinVar PMID:25741868
- NF1 (neurofibromin 1): IAGP from ClinVar PMID:23913538
- B9D1 (B9 domain containing 1): IAGP from ClinVar PMID:17576681
- TMEM161B (transmembrane protein 161B): IAGP from ClinVar PMID:36669111
- MEGF8 (multiple EGF like domains 8): IAGP from ClinVar PMID:25741868
- NRXN1 (neurexin 1): EXP from CTD PMID:20157312
- MTHFR (methylenetetrahydrofolate reductase): IAGP from ClinVar PMID:25741868
- ATP1A2 (ATPase Na+/K+ transporting subunit alpha 2): IAGP from ClinVar PMID:25741868
- DLL1 (delta like canonical Notch ligand 1): IAGP from ClinVar PMID:25741868
- RELN (reelin): IAGP from ClinVar PMID:25741868
- AFG3L2 (AFG3 like matrix AAA peptidase subunit 2): IAGP from ClinVar PMID:25741868
- ARCN1 (archain 1 coat protein complex I subunit delta): IAGP from ClinVar PMID:25741868
- SCN2A (sodium voltage-gated channel alpha subunit 2): IAGP from ClinVar PMID:25741868
- MRTFB (myocardin related transcription factor B): IAGP from ClinVar; IAGP from ClinVar PMID:25741868; IAGP from ClinVar PMID:37013900
- RUNX1T1 (RUNX1 partner transcriptional co-repressor 1): IAGP from ClinVar PMID:25741868
- EZH1 (enhancer of zeste 1 polycomb repressive complex 2 subunit): IAGP from ClinVar PMID:25741868
- SETBP1 (SET binding protein 1): EXP from CTD PMID:25217958
- CHD8 (chromodomain helicase DNA binding protein 8): IAGP from ClinVar PMID:25741868
- SMPD4 (sphingomyelin phosphodiesterase 4): IAGP from ClinVar PMID:25741868
- FAM177A1 (family with sequence similarity 177 member A1): IAGP from ClinVar PMID:25741868
- EMC1 (ER membrane protein complex subunit 1): IAGP from ClinVar PMID:25741868
- BPTF (bromodomain PHD finger transcription factor): IAGP from ClinVar PMID:28942966
- SPTAN1 (spectrin alpha, non-erythrocytic 1): IAGP from ClinVar PMID:25741868
- PIGN (phosphatidylinositol glycan anchor biosynthesis class N): IAGP from ClinVar PMID:24253414
- ZSWIM6 (zinc finger SWIM-type containing 6): IAGP from ClinVar PMID:28492532
- SLC2A1 (solute carrier family 2 member 1): IAGP from ClinVar PMID:21555602
- TBCK (TBC1 domain containing kinase): IAGP from ClinVar PMID:25741868
- AGO2 (argonaute RISC catalytic component 2): IAGP from ClinVar PMID:25741868
- FASN (fatty acid synthase): IAGP from ClinVar PMID:25741868
- CUL4B (cullin 4B): IAGP from ClinVar PMID:25741868
- KMT2E (lysine methyltransferase 2E (inactive)): IAGP from ClinVar PMID:25741868
- DARS2 (aspartyl-tRNA synthetase 2, mitochondrial): IAGP from ClinVar PMID:16199547
- PAK3 (p21 (RAC1) activated kinase 3): IAGP from ClinVar; IAGP from ClinVar PMID:25741868
- CACNA1A (calcium voltage-gated channel subunit alpha1 A): IAGP from ClinVar PMID:11439943
- FKTN (fukutin): IAGP from ClinVar PMID:10545611
- ANKK1 (ankyrin repeat and kinase domain containing 1): IAGP PMID:23691092
- AUTS2 (activator of transcription and developmental regulator AUTS2): IAGP from ClinVar PMID:25741868
- OGT (O-linked N-acetylglucosamine (GlcNAc) transferase): IAGP from ClinVar PMID:25741868
- ARID1B (AT-rich interaction domain 1B): IAGP from ClinVar PMID:17576681
- MEIS2 (Meis homeobox 2): IAGP from ClinVar PMID:25741868
- NRXN2 (neurexin 2): IAGP from ClinVar PMID:21424692
- FRMD5 (FERM domain containing 5): IAGP from ClinVar PMID:25741868
- CTCF (CCCTC-binding factor): IAGP from ClinVar PMID:25741868

Genes annotated directly: IAGP from ClinVar (14):
CACNA1C, CAMK2A, CAMK2B, GATAD2B, KAT6A, KDM5C, KMT2C, KMT5B, NFIB, PAX5, SLC6A1, SPTBN4, ZBTB18, ZNF462

Further genes annotated to more specific terms (37):
RNU4-2, CDH18, CNOT3, NARS1, CCT3, SETD1B, TANC2, UBE4A, GNB5, CIC, HECW2, NR4A2, GAMT, KAT8, ANKRD44, POLR2A, TNPO2, CHD3, GABBR1, CACNA1I, FAR1, TIAM1, DHPS, TMEM147, NAV3,
SETD2, ARPC4, TM4SF20, MED16, GRIA2, FOXP1, PPP2CA, PAK1, BCL11B, TBR1, NTNG2, FBXW7
